Structure: posterior caudal vein
Species: Danio rerio
Database: Alliance of Genome Resources curated wild-type expression
Identifier: ZFA:0001063
Parent terms: is a anatomical entity; is a vein; part of post-vent vasculature
Aspect: zebrafish anatomy

Genes expressed here (12):
- sult2st1 (sulfotransferase family 2, cytosolic sulfotransferase 1): (Pharyngula:Prim-5, RNA in situ)
- trim33 (tripartite motif containing 33): (Pharyngula:Prim-5, RNA in situ)
- slc20a1a (solute carrier family 20 member 1a): (Pharyngula:Prim-5, RNA in situ) PMID:16531124
- lyve1b (lymphatic vessel endothelial hyaluronic receptor 1b): (Hatching:Long-pec, in situ reporter) PMID:29753018
- adarb1b (adenosine deaminase RNA specific B1b): (Pharyngula:Prim-5, RNA in situ)
- lmo4la (LIM domain only 4-like a): (Pharyngula:Prim-5, RNA in situ)
- st8sia6 (ST8 alpha-N-acetyl-neuraminide alpha-2,8-sialyltransferase 6): (Pharyngula:Prim-25, RNA in situ) PMID:30709055
- flt4 (fms related receptor tyrosine kinase 4): (Hatching:Long-pec, in situ reporter) PMID:29753018
- mcamb (melanoma cell adhesion molecule b): (Pharyngula:Prim-5, RNA in situ) PMID:15580611; (Pharyngula:Prim-5, RNA in situ)
- fli1 (Fli-1 proto-oncogene, ETS transcription factor): (Hatching:Long-pec, in situ reporter) PMID:29753018
- tgfbr3 (transforming growth factor, beta receptor III): (Pharyngula:High-pec, RNA in situ) PMID:26174808
- etsrp (ETS1-related protein): (Pharyngula:Prim-5, RNA in situ) PMID:29753018; (Hatching:Long-pec, RNA in situ) PMID:29753018
